Set: PMC5569703 F1
Species: Homo sapiens
Database: Enrichr library PFOCR Pathways 2023
Study: PMC5569703
Set type: genes read from a pathway figure of a published paper
Resource: https://pfocr.wikipathways.org/

Genes (21):
CD40LG, RNASE2B, CD40, RNASE2A, IL5, MS4A2, RNASE2, IL13, IL4, FCER1G, RNASE3, IL10, FCER1A, CCL11, EPX, IL3, IL9, PRG2, TNF, APC, MBP
